Disease: extrinsic cardiomyopathy
Species: Caenorhabditis elegans
Database: Alliance of Genome Resources disease annotations
Description: A cardiomyopathy that is characterized by the pathology occurring outside of the myocardium.
Identifier: DOID:3978
Parent terms: is a cardiomyopathy
Child terms with annotated genes: alcoholic cardiomyopathy (25); myocarditis (28)
Evidence codes: IEA electronic annotation

Associated genes (2):
- pfkb-1.1 (6-phosphofructo-2-kinase domain-containing protein): implicated via orthology, IEA based on Pfkfb3 (Mmu)
- pfkb-1.2 (Fructose-2,6-bisphosphatase): implicated via orthology, IEA based on Pfkfb3 (Mmu)

Further genes annotated to more specific terms (52):
acn-1, adm-4, ant-1.1, ant-1.2, ant-1.3, ant-1.4, C54G4.4, cav-1, ced-3, clec-86, grk-2, gsnl-1, hmg-1.2, hsp-3, hsp-4, let-23, mif-1, myo-2, myo-5, nhr-116, nhr-129, nhr-136, nhr-141, nhr-147, nhr-148,
nhr-149, nhr-152, nhr-154, nhr-168, nhr-173, nhr-206, nhr-207, nhr-208, nhr-209, nhr-221, nhr-23, nhr-36, nhr-60, nhr-93, pat-3, pyp-1, rps-6, sex-1, shk-1, sir-2.1, sma-2, sta-1, T15B7.1, trx-1, trx-4,
unc-54, Y38H6C.8
